# GMP metabolic process

Organism: Drosophila melanogaster
Source: Gene Ontology annotations
Aspect: biological process
Evidence codes: IEA electronic annotation

The chemical reactions and pathways involving GMP, guanosine monophosphate.

Genes annotated directly: involved in, IEA (4):
bur, CG11811, sdt, dlg1

Further genes annotated to more specific terms (1):
- ras (raspberry)

Identifier: GO:0046037
Synonyms: GMP metabolism
Parent terms: is a purine ribonucleotide metabolic process; is a purine ribonucleoside monophosphate metabolic process
Child terms with annotated genes: GMP biosynthetic process (2)
